Organism: Caenorhabditis elegans
Source: WormEnrichr library GO Biological Process GeneRIF
Set type: genes linked to the term through PubMed papers that mention both

Genes (18):
- aak-1 (5'-AMP-activated protein kinase catalytic subunit alpha-1)
- atf-7 (Transcription factor atf-7)
- bli-3 (Dual oxidase 1)
- daf-18 (Phosphatidylinositol 3,4,5-trisphosphate 3-phosphatase and dual-specificity protein phosphatase daf-18)
- eps-8 (SAM domain-containing protein;SH3 domain-containing protein)
- ire-1 (Serine/threonine-protein kinase;non-specific serine/threonine protein kinase)
- let-23 (Receptor tyrosine-protein kinase let-23;receptor protein-tyrosine kinase)
- lin-35 (Retinoblastoma-like protein homolog lin-35)
- lin-39 (Homeobox protein lin-39)
- ndk-1 (Nucleoside diphosphate kinase)
- par-4 (Serine/threonine-protein kinase par-4)
- pek-1 (Eukaryotic translation initiation factor 2-alpha kinase pek-1)
- pmk-1 (Mitogen-activated protein kinase pmk-1)
- pmk-3 (Mitogen-activated protein kinase pmk-3;mitogen-activated protein kinase)
- skn-1 (BZIP domain-containing protein;Protein skinhead-1)
- sqrd-1 (FAD/NAD(P)-binding domain-containing protein;Pyr_redox_2 domain-containing protein;Sulfide:quinone oxidoreductase, mitochondrial)
- tbx-35 (T-box transcription factor tbx-35)
- xbp-1 (X-box-binding protein 1)

Gene set: activation of MAPKK activity (GO:0000186)
